spermatid differentiation
Xenopus laevis, Gene Ontology annotations

The process whose specific outcome is the progression of a spermatid over time, from initial commitment of the cell to a specific fate, to the fully functional differentiated cell.

Identifier: GO:0048515
Synonyms: spermatid cell differentiation
Parent terms: is a developmental process involved in reproduction; is a cellular process involved in reproduction in multicellular organism; is a cell differentiation; part of spermatogenesis
Child terms with annotated genes: spermatid development (14)
Aspect: biological process
Evidence codes: IEA electronic annotation

Genes annotated directly (1):
- nme5.L (NME/NM23 family member 5 L homeolog): acts upstream of or within, IEA

Further genes annotated to more specific terms (13):
- psme4.L (proteasome activator subunit 4 L homeolog)
- rnf8.S (ring finger protein 8, E3 ubiquitin protein ligase S homeolog)
- fxr1.S (FMR1 autosomal homolog 1 S homeolog)
- pld6.S (phospholipase D family member 6 S homeolog)
- rnf8.L (ring finger protein 8, E3 ubiquitin protein ligase L homeolog)
- tdrd5.L (tudor domain containing 5 L homeolog)
- adad1.L (adenosine deaminase domain containing 1 L homeolog)
- fxr1.L (FMR1 autosomal homolog 1 L homeolog)
- cftr.L (cystic fibrosis transmembrane conductance regulator L homeolog)
- dnah12.L (dynein, axonemal, heavy chain 12 L homeolog)
- dnali1.S (dynein axonemal light intermediate chain 1 S homeolog)
- yif1b.L (Yip1 interacting factor homolog B, membrane trafficking protein L homeolog)
- cfap44.L (cilia and flagella associated protein 44 L homeolog)
